Organism: Homo sapiens
Source: Harmonizome dataset GO Molecular Function Annotations 2023
Set type: molecular function
Association: gene-molecular function associations from curated gene annotations
Measurement: association by literature curation

Genes (10):
EHMT2 SETDB2 SUV39H1 PRDM16 SETDB1 SETD5 ASH1L SUV39H2 MECOM EHMT1

Gene set: histone H3K9 methyltransferase activity
Catalysis of the reaction: S-adenosyl-L-methionine + histone H3 L-lysine (position 9) = S-adenosyl-L-homocysteine + histone H3 N6-methyl-L-lysine (position 9). This reaction is the addition of a methyl group onto lysine at position 9 of the histone H3 protein. (Gene Ontology, GO_0046974)
Link: http://amigo.geneontology.org/amigo/term/GO:0046974
